ae1
Homo sapiens, Enrichr library Jensen TISSUES

Set type: genes or proteins expressed in a tissue or cell type
Resource: http://tissues.jensenlab.org/

Genes (10):
SLC4A9, AEBP1, ATP6V0A4, SLC4A3, AEN, KRT7, SLC4A1, OSGEP, CEACAM5, SLC4A2
